Set: PMC7000332-main.nxml--AKT2 AKT2
Species: Homo sapiens
Database: Enrichr library Rummagene kinases
Study: PMC7000332
Set type: gene sets mined from supplementary tables of open-access papers
Resource: https://rummagene.com/

Genes (31):
- SF3B1 (splicing factor 3b subunit 1)
- SMARCA4 (SWI/SNF related BAF chromatin remodeling complex subunit ATPase 4)
- FLT1 (fms related receptor tyrosine kinase 1)
- CUL3 (cullin 3)
- EPCAM (epithelial cell adhesion molecule)
- PGR (progesterone receptor)
- ARID2 (AT-rich interaction domain 2)
- CCNE1 (cyclin E1)
- NKX2-1 (NK2 homeobox 1)
- MEF2B (myocyte enhancer factor 2B)
- INPP4A (inositol polyphosphate-4-phosphatase type I A)
- BORCS8-MEF2B (BORCS8-MEF2B readthrough)
- PRDM1 (PR/SET domain 1)
- GLI3 (GLI family zinc finger 3)
- MAP2K2 (mitogen-activated protein kinase kinase 2)
- MUTYH (mutY DNA glycosylase)
- FGF19 (fibroblast growth factor 19)
- RICTOR (RPTOR independent companion of MTOR complex 2)
- BRIP1 (BRCA1 interacting DNA helicase 1)
- ERCC3 (ERCC excision repair 3, TFIIH core complex helicase subunit)
- HGF (hepatocyte growth factor)
- PTPN11 (protein tyrosine phosphatase non-receptor type 11)
- VHL (von Hippel-Lindau tumor suppressor)
- CDK6 (cyclin dependent kinase 6)
- XRCC6 (X-ray repair cross complementing 6)
- FANCA (FA complementation group A)
- TNFAIP3 (TNF alpha induced protein 3)
- NUP93 (nucleoporin 93)
- BAP1 (BRCA1 associated deubiquitinase 1)
- STAT3 (signal transducer and activator of transcription 3)
- KDM5C (lysine demethylase 5C)
